Set: cd8b
Organism: Homo sapiens
Source: Harmonizome dataset GeneRIF Biological Term Annotations
Set type: biological term
Association: gene-biological term associations from literature-supported statements describing functions of genes
Measurement: association by literature curation
CD8b molecule. The CD8 antigen is a cell surface glycoprotein found on most cytotoxic T lymphocytes that mediates efficient cell-cell interactions within the immune system. The CD8 antigen, acting as a coreceptor, and the T-cell receptor on the T lymphocyte recognize antigens displayed by an antigen presenting cell (APC) in the context of class I MHC molecules. The functional coreceptor is either a homodimer composed of two alpha chains, or a heterodimer composed of one alpha and one beta chain. Both alpha and beta chains share significant homology to immunoglobulin variable light chains. This gene encodes the CD8 beta chain isoforms. Multiple alternatively spliced transcript variants encoding distinct membrane associated or secreted isoforms have been described. A pseudogene, also located on chromosome 2, has been identified. [provided by RefSeq, May 2010] (NCBI Entrez Gene Database, 926)

Genes (3):
CREM CD8A CD8B
